# isolated growth hormone deficiency

Organism: Homo sapiens
Source: Rat Genome Database disease ontology annotations
Evidence codes: EXP inferred from experiment; IAGP association of genotype and phenotype; IEP expression pattern; ISO sequence orthology

A hypopituitarism characterized by abnormally low levels, absence or impaired function of growth hormone in the absence of abnormalities in other pituitary hormones.

Genes annotated directly (11):
- GHR (growth hormone receptor): IAGP PMID:2813379
- POU1F1 (POU class 1 homeobox 1): EXP from CTD PMID:9392392
- GH1 (growth hormone 1): IAGP from ClinVar; IAGP from ClinVar PMID:12655557; IAGP from ClinVar PMID:17576681; 7 more
- RNPC3 (RNA binding region (RNP1, RRM) containing 3): IAGP from ClinVar
- GHRHR (growth hormone releasing hormone receptor): IAGP PMID:8528260; ISO PMID:9845677
- HPCA (hippocalcin): ISO PMID:7882001
- TG (thyroglobulin): ISO PMID:11089535; ISO PMID:3366187
- GHSR (growth hormone secretagogue receptor): ISO PMID:9822798
- IGFALS (insulin like growth factor binding protein acid labile subunit): IEP PMID:11248743
- ZNF711 (ZFX family zinc finger ZNF711): IAGP from ClinVar PMID:19377476
- EP300 (EP300 lysine acetyltransferase): IAGP from ClinVar PMID:25741868

Further genes annotated to more specific terms (10):
CTNNB1 SPAG17 BRCA2 BTK LARP7 SOX3 GH-LCR IARS2 GHRH DNA2

Identifier: DOID:0060870
Synonyms: congenital IGHD; congenital isolated GH deficiency; congenital isolated growth hormone deficiency; familial isolated growth hormone deficiency; Growth Hormone Deficiency Dwarfism; Hypophysial Dwarf
Parent terms: is a Dwarfism; is a Endocrine Bone Diseases; is a hypopituitarism
Child terms with annotated genes: isolated growth hormone deficiency type II (1); isolated growth hormone deficiency type IA (5); isolated growth hormone deficiency type IB (3); isolated growth hormone deficiency type III (1); combined or isolated pituitary growth hormone deficiency 7 (1); Kowarski Syndrome (1); X-Linked Mental Retardation with Isolated Growth Hormone Deficiency (1); Alazami Syndrome (2); CATARACTS, GROWTH HORMONE DEFICIENCY, SENSORY NEUROPATHY, SENSORINEURAL HEARING LOSS, AND SKELETAL DYSPLASIA (1); Isolated Growth Hormone Deficiency, Partial (2); Idiopathic Short Stature, Autosomal (4)
